neurotrophin signaling pathway
Homo sapiens, Harmonizome dataset GO Biological Process Annotations 2023

A series of molecular signals initiated by the binding of a neurotrophin to a receptor on the surface of a target cell, and ending with regulation of a downstream cellular process, e.g. transcription. Neurotrophins are a family of secreted growth factors that induce the survival, development, and function of neurons. (Gene Ontology, GO_0038179)

Link: http://amigo.geneontology.org/amigo/term/GO_0038179
Set type: biological process
Association: gene-biological process associations from curated gene annotations
Measurement: association by literature curation

Genes (16):
- CASP3 (caspase 3)
- BDNF (brain derived neurotrophic factor)
- ZFYVE27 (zinc finger FYVE-type containing 27)
- NGF (nerve growth factor)
- RAPGEF2 (Rap guanine nucleotide exchange factor 2)
- MAGI2 (membrane associated guanylate kinase, WW and PDZ domain containing 2)
- KIDINS220 (kinase D interacting substrate 220)
- APEX1 (apurinic/apyrimidinic endodeoxyribonuclease 1)
- SORT1 (sortilin 1)
- NTF3 (neurotrophin 3)
- RAPGEF1 (Rap guanine nucleotide exchange factor 1)
- NTRK1 (neurotrophic receptor tyrosine kinase 1)
- DDIT4 (DNA damage inducible transcript 4)
- RAP1A (RAP1A, member of RAS oncogene family)
- NTF4 (neurotrophin 4)
- BCAR1 (BCAR1 scaffold protein, Cas family member)
